Organism: Homo sapiens
Source: Harmonizome dataset DisGeNET Gene-Phenotype Associations
Set type: phenotype
Association: gene-phenotype associations curated from genetic association studies
Measurement: genetic association by data aggregation from genome-wide association and other genetic association studies

Genes (8):
- BRAF (B-Raf proto-oncogene, serine/threonine kinase)
- CDK4 (cyclin dependent kinase 4)
- FGFR3 (fibroblast growth factor receptor 3)
- HRAS (HRas proto-oncogene, GTPase)
- NRAS (NRAS proto-oncogene, GTPase)
- PCGF2 (polycomb group ring finger 2)
- PIK3CA (phosphatidylinositol-4,5-bisphosphate 3-kinase catalytic subunit alpha)
- TMEM94 (transmembrane protein 94)

Set: Numerous Nevi
Link: https://www.disgenet.org/browser/0/1/0/C1849677
